Organism: Homo sapiens
Source: miEAA, miRBase Seed family mature

microRNAs (1):
- hsa-miR-5694

microRNA set: AGAUCAU
